Cell type: Lymphatic cell, Lymph
Species: Homo sapiens
Database: CellMarker 2.0
Papers: Single-Cell Survey of Human Lymphatics Unveils Marked Endothelial Cell Heterogeneity and Mechanisms of Homing for Neutrophils. Immunity 2019 (PMID 31402260)
Tissue: Lymph
Condition: normal

Marker genes (1):
- LYVE1 (lymphatic vessel endothelial hyaluronan receptor 1): reported as LYVE-1; experiment (PMID 31402260)
